Organism: Escherichia coli K-12
Source: Gene Ontology annotations
Aspect: biological process
Evidence codes: IEA electronic annotation

Genes annotated directly: involved in, IEA (5):
intA, intD, intF, intS, intZ

GO term: establishment of integrated proviral latency
A process by which the virus integrates into the host genome and establishes as a stable provirus or prophage.
Identifier: GO:0075713
Synonyms: prophage integration; provirus integration
Parent terms: is a establishment of viral latency
